Familial Horizontal Gaze Palsy with Progressive Scoliosis, 2
Rattus norvegicus, Rat Genome Database disease ontology annotations

HGPPS2 is caused by homozygous mutation in the DCC gene on chromosome 18q21. (OMIM)

Identifier: DOID:9001668
Synonyms: GAZE PALSY, FAMILIAL HORIZONTAL, WITH PROGRESSIVE SCOLIOSIS 2, WITH IMPAIRED INTELLECTUAL DEVELOPMENT; HGPPS2
Parent terms: is a Familial Horizontal Gaze Palsy with Progressive Scoliosis
Evidence codes: ISO sequence orthology

Genes annotated directly (1):
- Dcc (DCC netrin 1 receptor): ISO from OMIM; ISO from ClinVar PMID:25741868
